Paroxysmal ventricular tachycardia
Homo sapiens, Human Phenotype Ontology gene annotations

Episodes of ventricular tachycardia that have a sudden onset and ending.

Identifier: HP:0004751
Synonyms: Episodes of ventricular tachycardia
Parent terms: is a Ventricular tachycardia

Genes with this phenotype in their diseases (29):
- TRPM4 (transient receptor potential cation channel subfamily M member 4): Brugada syndrome (ORPHA:130, occasional)
- ABCC9 (ATP binding cassette subfamily C member 9): Brugada syndrome (ORPHA:130, occasional)
- SCN5A (sodium voltage-gated channel alpha subunit 5): Brugada syndrome (ORPHA:130, occasional)
- KCND3 (potassium voltage-gated channel subfamily D member 3): Brugada syndrome (ORPHA:130, occasional)
- SCNN1A (sodium channel epithelial 1 subunit alpha): Brugada syndrome (ORPHA:130, occasional)
- CACNA1C (calcium voltage-gated channel subunit alpha1 C): Brugada syndrome (ORPHA:130, occasional)
- SCN1B (sodium voltage-gated channel beta subunit 1): Brugada syndrome (ORPHA:130, occasional)
- HCN4 (hyperpolarization activated cyclic nucleotide gated potassium channel 4): Brugada syndrome (ORPHA:130, occasional)
- PKP2 (plakophilin 2): Brugada syndrome (ORPHA:130, occasional)
- GPD1L (glycerol-3-phosphate dehydrogenase 1 like): Brugada syndrome (ORPHA:130, occasional)
- SEMA3A (semaphorin 3A): Brugada syndrome (ORPHA:130, occasional)
- RANGRF (RAN guanine nucleotide release factor): Brugada syndrome (ORPHA:130, occasional)
- LMOD2 (leiomodin 2): cardiomyopathy, dilated, 2G (OMIM:619897, 1/1)
- EMD (emerin): dilated cardiomyopathy 3C (OMIM:301163, 1/1)
- GNAI2 (G protein subunit alpha i2): ventricular tachycardia, familial (OMIM:192605, 1/1)
- KCNE3 (potassium voltage-gated channel subfamily E regulatory subunit 3): Brugada syndrome (ORPHA:130, occasional)
- GYG1 (glycogenin 1): glycogen storage disease XV (OMIM:613507, 1/1)
- CACNB2 (calcium voltage-gated channel auxiliary subunit beta 2): Brugada syndrome (ORPHA:130, occasional)
- JUP (junction plakoglobin): Naxos disease (OMIM:601214); Naxos disease (ORPHA:34217, very frequent)
- CACNA2D1 (calcium voltage-gated channel auxiliary subunit alpha2delta 1): Brugada syndrome (ORPHA:130, occasional)
- SCN10A (sodium voltage-gated channel alpha subunit 10): Brugada syndrome (ORPHA:130, occasional)
- SCN2B (sodium voltage-gated channel beta subunit 2): Brugada syndrome (ORPHA:130, occasional)
- TECRL (trans-2,3-enoyl-CoA reductase like): catecholaminergic polymorphic ventricular tachycardia 3 (OMIM:614021, 1/1)
- KCNJ8 (potassium inwardly rectifying channel subfamily J member 8): Brugada syndrome (ORPHA:130, occasional)
- AKAP9 (A-kinase anchoring protein 9): Brugada syndrome (ORPHA:130, occasional)
- SLMAP (sarcolemma associated protein): Brugada syndrome (ORPHA:130, occasional)
- ALPK3 (alpha kinase 3): cardiomyopathy, familial hypertrophic 27 (OMIM:618052, 1/16)
- SCN3B (sodium voltage-gated channel beta subunit 3): Brugada syndrome (ORPHA:130, occasional)
- KCNE5 (potassium voltage-gated channel subfamily E regulatory subunit 5): Brugada syndrome (ORPHA:130, occasional)
